Organism: Homo sapiens
Source: miEAA, NPInter mature

microRNAs (53):
- hsa-miR-1184
- hsa-miR-1207-3p
- hsa-miR-1253
- hsa-miR-143-3p
- hsa-miR-1827
- hsa-miR-185-3p
- hsa-miR-1909-3p
- hsa-miR-193b-3p
- hsa-miR-196a-3p
- hsa-miR-2115-3p
- hsa-miR-217-5p
- hsa-miR-219a-5p
- hsa-miR-24-2-5p
- hsa-miR-27b-3p
- hsa-miR-29a-3p
- hsa-miR-29b-2-5p
- hsa-miR-29c-3p
- hsa-miR-3074-3p
- hsa-miR-30c-1-3p
- hsa-miR-30c-2-3p
- hsa-miR-31-5p
- hsa-miR-3139
- hsa-miR-3175
- hsa-miR-3180-3p
- hsa-miR-3183
- hsa-miR-326
- hsa-miR-330-3p
- hsa-miR-335-3p
- hsa-miR-34a-3p
- hsa-miR-34c-3p
- hsa-miR-367-3p
- hsa-miR-377-3p
- hsa-miR-423-3p
- hsa-miR-4255
- hsa-miR-4268
- hsa-miR-4270
- hsa-miR-4283
- hsa-miR-4306
- hsa-miR-449a
- hsa-miR-449b-3p
- hsa-miR-452-3p
- hsa-miR-4676-3p
- hsa-miR-483-3p
- hsa-miR-486-3p
- hsa-miR-488-3p
- hsa-miR-490-3p
- hsa-miR-646
- hsa-miR-665
- hsa-miR-760
- hsa-miR-892c-3p
- hsa-miR-9-5p
- hsa-miR-92a-1-5p
- hsa-miR-92b-3p

microRNA set: EFTUD2
